# Recurrent depression

Organism: Homo sapiens
Source: Enrichr library DisGeNET
Set type: genes associated with a disease
Resource: https://www.disgenet.org

Genes (15):
- ACE (angiotensin I converting enzyme)
- ATF7IP (activating transcription factor 7 interacting protein)
- DISC1 (DISC1 scaffold protein)
- DRD1 (dopamine receptor D1)
- DRD2 (dopamine receptor D2)
- DRD3 (dopamine receptor D3)
- ELK3 (ETS transcription factor ELK3)
- EPHB1 (EPH receptor B1)
- FABP2 (fatty acid binding protein 2)
- S100B (S100 calcium binding protein B)
- SLC5A7 (solute carrier family 5 member 7)
- SLC6A2 (solute carrier family 6 member 2)
- SLC6A4 (solute carrier family 6 member 4)
- TH (tyrosine hydroxylase)
- TOR1A (torsin family 1 member A)
